Set: Bestrophinopathy
Species: Homo sapiens
Database: Harmonizome dataset DisGeNET Gene-Disease Associations
Description: OMIM mapping confirmed by DO. [SN]. (Human Disease Ontology, DOID_0050662)
Link: https://www.disgenet.org/browser/0/1/0/C2678493
Set type: disease
Association: gene-disease associations curated from genetic association studies
Measurement: genetic association by data aggregation from genome-wide association and other genetic association studies

Genes (16):
ACE, AGT, AGTR1, ATM, BEST1, CAT, CRB1, FGF23, FTH1, GDF15, HSF2, NR3C2, REN, RPE65, SLC33A1, VEGFA
